Compound: Betaxolol hydrochloride
Species: Homo sapiens
Database: DSigDB
Evidence: PubChem bioassay activity

Targets (3):
- EHMT2 (euchromatic histone lysine methyltransferase 2): Potency 35.4813 uM
- NPY1R (neuropeptide Y receptor Y1)
- NPY2R (neuropeptide Y receptor Y2)
